Organism: Homo sapiens
Source: Enrichr library PheWeb 2019
Set type: genes mapped to variants associated with a trait
Resource: http://pheweb.sph.umich.edu/

Genes (18):
- PDZD2 (PDZ domain containing 2)
- GEMIN8 (gem nuclear organelle associated protein 8)
- KCNK18 (potassium two pore domain channel subfamily K member 18)
- GLRA2 (glycine receptor alpha 2)
- EOGT (EGF domain specific O-linked N-acetylglucosamine transferase)
- TARBP1 (tRNA guanosine 2 -O-methyltransferase TARBP1)
- PTPDC1 (protein tyrosine phosphatase domain containing 1)
- GLI3 (GLI family zinc finger 3)
- SGK1 (serum/glucocorticoid regulated kinase 1)
- AGAP1 (ArfGAP with GTPase domain, ankyrin repeat and PH domain 1)
- RBFOX1 (RNA binding fox-1 homolog 1)
- DCC (DCC netrin 1 receptor)
- HLCS (holocarboxylase synthetase)
- MCPH1 (microcephalin 1)
- PODXL (podocalyxin like)
- TAFA2 (TAFA chemokine like family member 2)
- ACTB (actin beta)
- DCLK2 (doublecortin like kinase 2)

Gene set: Malignant neoplasm of rectum, rectosigmoid junction, and anus
